Organism: Mus musculus
Source: Gene Ontology annotations
Aspect: biological process
Further genes annotated only to more specific terms: 373
Evidence codes: IBA biological aspect of ancestor; IEA electronic annotation; IGI genetic interaction; IMP mutant phenotype; ISO sequence orthology; ISS sequence or structural similarity; TAS traceable author statement

Genes annotated directly (10):
- Il20rb (interleukin 20 receptor beta): acts upstream of or within, IMP PMID:19124723
- Cgas (cyclic GMP-AMP synthase): acts upstream of or within, IGI with Trex1 PMID:26371324
- Pag1 (phosphoprotein associated with glycosphingolipid microdomains 1): involved in, TAS PMID:12612075; IEA; ISO
- Ccl5 (C-C motif chemokine ligand 5): involved in, ISS; IEA; ISO
- Lat: involved in, ISS; IBA; IEA; ISO
- Sit1 (suppression inducing transmembrane adaptor 1): involved in, IEA; ISS; IBA; ISO
- Trex1 (three prime repair exonuclease 1): acts upstream of or within, IGI with Cgas PMID:26371324
- Cd4 (CD4 antigen): involved in, IEA; ISO
- Kat2a (K(lysine) acetyltransferase 2A): involved in, IMP PMID:28424240
- Crtam: involved in, IMP PMID:24687959

Genes annotated directly: involved in, IEA (11):
Jak2, Jak3, Skint1, Skint2, Skint3, Skint5, Skint6, Skint7, Skint8, Spn, Tyk2

GO term: regulation of T cell activation
Any process that modulates the frequency, rate or extent of T cell activation.
Identifier: GO:0050863
Synonyms: regulation of T lymphocyte activation; regulation of T-cell activation; regulation of T-lymphocyte activation
Parent terms: is a regulation of lymphocyte activation
Regulates: regulates T cell activation
Child terms with annotated genes: regulation of T cell proliferation (189); regulation of T cell differentiation (193); regulation of alpha-beta T cell activation (123); regulation of gamma-delta T cell activation (14); negative regulation of T cell activation (146); positive regulation of T cell activation (253); regulation of T cell costimulation (5); regulation of memory T cell activation (2); regulation of T cell activation via T cell receptor contact with antigen bound to MHC molecule on antigen presenting cell (5)
